Organism: Homo sapiens
Source: Enrichr library Orphanet Augmented 2021
Set type: genes associated with a disease
Resource: http://www.orphadata.org/

Genes (101):
BCL2L12 MRPL37 ATP5MF MRPL2 SNRPA HSPBP1 SNRPC CCDC124 PSMC5 PHB1 PSMD8 ZNF593 ATIC STIP1 SRM MDH2 DGUOK TUFM MRPL12 COPS6 COX8A NUDC NAA10 STOML2 MRPL38
PRCC MRPL4 LSM2 CLPP MOSPD3 MRPS34 ALG3 BANF1 CIAO2B RNF26 SLC25A5 PSMB4 NOC4L STRA13 CDK2AP2 ADRM1 PFN1 EIF3I PSMB7 NDUFA8 MRPL36 AHSA1 ERH C11orf98 LAGE3
DCTPP1 FARSA GET3 CDK4 TMEM147 SSNA1 MRPL11 AAAS EIF5A ATP5MC2 TOMM6 TRAPPC1 NHP2 NDUFB11 METTL26 NOB1 MRPL51 NUTF2 MRPL28 APEX1 RPS16 FBL SCAMP3 POLD2 MRPL14
POP7 MRPS24 MLF2 AHCY EMC6 COPZ1 RAB1B PMVK C19orf53 CCT7 CCDC86 PSMB6 HSD17B10 SNRPD2 SNRPB COASY ERAL1 TXN2 NME2 CUTA RPL8 SF3B4 MRPS2 EXOSC5 PSMC3
PSMB2

Gene list: Nestor-Guillermo progeria syndrome ORPHA:280576
